# membrane fission

Organism: Aspergillus nidulans FGSC A4
Source: Gene Ontology annotations
Aspect: biological process
Evidence codes: IEA electronic annotation

A process that is carried out at the cellular level which results in the separation of a single continuous membrane into two membranes.

Genes annotated directly (1):
- ANIA_03061 (AAA family ATPase VPS4): involved in, IEA

Further genes annotated to more specific terms (1):
- ANIA_08874 (dynamin-related GTPase DNM1)

Identifier: GO:0090148
Synonyms: membrane scission
Parent terms: is a membrane organization
Child terms with annotated genes: mitochondrial membrane fission (1)
